Organism: Danio rerio
Source: ZFIN single-gene phenotypes, by affected structure or process
Aspect: biological process

Genes whose perturbation gives this phenotype (1):
- nedd1 (NEDD1 gamma-tubulin ring complex targeting factor): (disrupted) WT + MO1-nedd1 + MO2-nedd1 ZDB-PUB-100223-12

Phenotype: protein localization to centrosome
A process in which a protein is transported to, or maintained at, the centrosome.
Identifier: GO:0071539
Synonyms: protein localisation to centrosome
Parent terms: is a protein localization to microtubule organizing center
